Transcription factor: ZNF362 (zinc finger protein 362)
Species: Homo sapiens
Database: ChEA3 tissue library, retina
Content: genes co-expressed with the factor in samples of this tissue

Co-expressed genes (300):
TMEM175, GRINA, FRS3, SDR39U1, ZNF385A, LHPP, CLIP3, ZER1, INAFM1, PCSK1N, SP2, SEZ6L2, RAB3A, BSCL2, SMDT1, GNG13, TCEA2, PRRT1, WNK2, C6orf136, BRD3OS, DRD4, ATP6V0C, GNAO1, SLC45A1,
ROGDI, ZNF467, CHCHD10, IQSEC1, RTL8C, CALY, PEX39, MTATP6P1, ATP5ME, RP11-195F19.5, BACC1, CCDC92, ATP5PF, ATP5IF1, PCIF1, DYNLRB1, C1orf122, CDK5R2, B4GAT1, ASPDH, DCTN1, RAB4B, IQSEC3, VAMP2, NR1D1,
ANKRD53, CABLES2, RAB11B, TMEM25, DRD2, HSPB6, NCDN, NAT16, ARHGAP4, BRD3, RTP5, SOX15, KAT5, POM121, ATN1, SMIM29, RHBDD2, YPEL3, ATP6V0B, LDOC1, CDIP1, COPS9, STXBP1, LINGO1, ACHE,
CEND1, WBP2, DIRAS1, TLCD3B, FAM120B, APBB1, DUSP8, STX1B, RTBDN, WBP1, SYN1, RERE, TPBGL, SYT3, SNRPN, ANKRD34A, GORASP2, FEV, MAGEF1, SPAG7, LRRC47, TBC1D17, NACAD, EDF1, LRRC73,
TMEM9, CSDC2, C1QTNF4, SMIM45, WDTC1, OR13E1P, FAM193A, CX3CL1, EVL, PCP4, RASGRF1, PPP1R7, C19orf81, C1QL2, IFI27L2, RTL8A, SPACA9, FBRSL1, BCAN, ABHD14A, CCNI2, TRAC, PNMA6A, KNDC1, TCTA,
SNCB, TFPT, SAXO5, CAMK2N2, LYNX1, ENHO, PRR14, NDN, GSK3A, FIZ1, PIERCE1, SIRT3, PMVK, TECR, GABARAPL2, CXXC5, HPCA, NAA38, SCRT1, SYCE3, USP11, MAPRE3, KLHDC3, ZNF358, GP1BB,
SLC41A3, CHST1, THTPA, ATP6V1F, ZNF428, GRIN1, OCEL1, ANKRD35, CYFIP2, IDH3G, FBRS, ZNF414, INPP5J, CCDC12, RASL10B, CNTFR, AMACR, DPP6, VAX2, ALKBH7, LIN7B, ZSCAN1, PCDHGA2, NUDT16L1, SLC38A3,
EPB41L1, RP11-291L22.9, CPLX1, PACS2, C1QL1, HAPLN4, BLOC1S1, SLC13A2, NAT14, RNF208, EEF1AKMT1, ATP6V0A1, CLEC2L, LGI3, COX5B, SULT4A1, DBP, BBS1, PVALB, RAP1GAP, PAQR4, UNC5A, LKAAEAR1, FBXW4, SLC17A7,
FNDC10, ABCG4, MAP4K1, PALM, DCTN3, NDUFAF3, VPS28, GNG3, ZNF513, PCDHGA6, TMEM108, DYRK1B, NOL4L, BICRAL, TMEM94, PNKD, MSRB2, PHYHIP, KCNC1, MRPL53, CNRIP1, NECTIN1, PEBP4, AUTS2, RIPOR1,
TMCC2, NDUFS2, MLST8, PHACTR1, SALL2, EYA1, FAM229B, DTX1, CPNE6, MARCHF9, MT1F, RABGGTA, SYVN1, PIP4P1, NEU4, PABPC1L2B, TBKBP1, OR13J1, TUSC2, ARID5A, SNAP91, RBM23, ELFN1, TCEAL6, DNAJC18,
RDH8, TMEM8B, TMEM59L, TPPP3, AL034550.1, CLCNKA, ANKRD24, DAB2IP, NRN1L, RCAN2, GNAZ, NICOL1, MARCHF2, TMEM198, GARIN5A, SYN2, ANK1, ARL3, NECAB3, DEAF1, SLC24A3, R3HDM2, TRAPPC1, POLR2I, ZFR2,
CCDC136, FAIM2, MT3, UQCRQ, KAT7, SYNGR3, RTL8B, CFC1, ATP13A2, IP6K1, ESPN, SLC22A17, COA3, DMRTC1B, AKIRIN2, HCN2, BSN, PNMA8B, PPP2R5B, RARA, EPDR1, PCDHGA12, ABHD10, CNNM3, KLC2
